Organism: Homo sapiens
Source: MSigDB 2026.2.Hs, GO cellular component

Members (20):
C1QA, C1QB, C1QC, C1R, C1S, C2, C3, C4A, C4B, CFB, CFH, FCN1, FCN2, FCN3, GBP1, GBP5, GZMK, MASP1, MASP2, MBL2

Set: GOCC_SYMBIONT_CELL_SURFACE
symbiont cell surface
Exact source: GO:0106139
